# X-Linked immunodeficiency 74

Organism: Mus musculus
Source: Alliance of Genome Resources disease annotations
Evidence codes: IEA electronic annotation

A T cell deficiency characterized by severe respiratory insufficiency in response to infection with the COVID19 coronavirus and impaired signaling through the TLR7 pathway that has material basis in hemizygous mutation in the TLR7 gene on chromosome Xp22.2.

Associated genes (1):
- Tlr7 (toll-like receptor 7): implicated via orthology, IEA based on TLR7 (Hsa)

Identifier: DOID:0112063
Synonyms: COVID19-related immunodeficiency-74, X-linked; IMD74; Immunodeficiency 74; Immunodeficiency 74, COVID19-related; respiratory insufficiency due to SARS-CoV-2 viral infection; TLR7 deficiency
Parent terms: is a X-linked recessive disease; is a COVID-19; is a T cell deficiency
